# TG(20:3(5Z,8Z,11Z)/18:1(11Z)/o-18:0)

Organism: Homo sapiens
Source: Harmonizome dataset HMDB Metabolites of Enzymes
Set type: metabolite
Association: protein-metabolite associations by manual literature curation
Measurement: association by literature curation

Genes (34):
- APOA1 (apolipoprotein A1)
- APOA4 (apolipoprotein A4)
- APOA5 (apolipoprotein A5)
- APOB (apolipoprotein B)
- APOC3 (apolipoprotein C3)
- APOE (apolipoprotein E)
- CD36 (CD36 molecule (CD36 blood group))
- CEL (carboxyl ester lipase)
- CES1 (carboxylesterase 1)
- CETP (cholesteryl ester transfer protein)
- CPT1A (carnitine palmitoyltransferase 1A)
- CPT1B (carnitine palmitoyltransferase 1B)
- CPT2 (carnitine palmitoyltransferase 2)
- DGAT1 (diacylglycerol O-acyltransferase 1)
- DGAT2 (diacylglycerol O-acyltransferase 2)
- LIPA (lipase A, lysosomal acid type)
- LIPC (lipase C, hepatic type)
- LIPE (lipase E, hormone sensitive type)
- LIPF (lipase F, gastric type)
- LIPG (lipase G, endothelial type)
- LPL (lipoprotein lipase)
- MGLL (monoglyceride lipase)
- MOGAT1 (monoacylglycerol O-acyltransferase 1)
- MOGAT2 (monoacylglycerol O-acyltransferase 2)
- MOGAT3 (monoacylglycerol O-acyltransferase 3)
- MTTP (microsomal triglyceride transfer protein)
- P4HB (prolyl 4-hydroxylase subunit beta)
- PLB1 (phospholipase B1)
- PNLIP (pancreatic lipase)
- PNLIPRP1 (pancreatic lipase related protein 1)
- PNLIPRP2 (pancreatic lipase related protein 2 (gene/pseudogene))
- PNPLA3 (patatin like domain 3, 1-acylglycerol-3-phosphate O-acyltransferase)
- PNPLA4 (patatin like domain 4, phospholipase and triacylglycerol lipase)
- SLC27A1 (solute carrier family 27 member 1)

Link: http://www.hmdb.ca/metabolites/HMDB51048
